KCND1 (Homo sapiens): relations recorded in curated interaction databases

KCND1 interacts with HMGA1 (IntAct/BioGRID) [PMID 30021884]; IL16 (HPRD) [PMID 10479680]; KCNIP1 (HPRD) [PMID 11423117].